Organism: Mus musculus (genes given as human orthologs)
Source: Harmonizome dataset MPO Gene-Phenotype Associations
Set type: phenotype
Association: gene-phenotype associations from phenotyping studies of knockout mice
Measurement: association by various assays depending on phenotype

Genes (111):
- ABCB4 (ATP binding cassette subfamily B member 4)
- ABCC6 (ATP binding cassette subfamily C member 6)
- ACSL4 (acyl-CoA synthetase long chain family member 4)
- ADCY6 (adenylate cyclase 6)
- AKR1B1 (aldo-keto reductase family 1 member B)
- ARID4A (AT-rich interaction domain 4A)
- ATP2A2 (ATPase sarcoplasmic/endoplasmic reticulum Ca2+ transporting 2)
- ATP2B2 (ATPase plasma membrane Ca2+ transporting 2)
- B9D1 (B9 domain containing 1)
- BAZ1B (bromodomain adjacent to zinc finger domain 1B)
- BLOC1S4 (biogenesis of lysosomal organelles complex 1 subunit 4)
- CACNA1D (calcium voltage-gated channel subunit alpha1 D)
- CACNB3 (calcium voltage-gated channel auxiliary subunit beta 3)
- CALCB (calcitonin related polypeptide beta)
- CALR (calreticulin)
- CASR (calcium sensing receptor)
- CATSPER1 (cation channel sperm associated 1)
- CAV1 (caveolin 1)
- CISD2 (CDGSH iron sulfur domain 2)
- CLDN16 (claudin 16)
- CLDN4 (claudin 4)
- CLEC2D (C-type lectin domain family 2 member D)
- COL4A5 (collagen type IV alpha 5 chain)
- CPEB3 (cytoplasmic polyadenylation element binding protein 3)
- CRH (corticotropin releasing hormone)
- CSF1 (colony stimulating factor 1)
- CUL7 (cullin 7)
- CYB561 (cytochrome b561)
- CYP24A1 (cytochrome P450 family 24 subfamily A member 1)
- CYP27B1 (cytochrome P450 family 27 subfamily B member 1)
- DDOST (dolichyl-diphosphooligosaccharide--protein glycosyltransferase non-catalytic subunit)
- DMPK (DM1 protein kinase)
- ENPP1 (ectonucleotide pyrophosphatase/phosphodiesterase 1)
- FAM20C (FAM20C golgi associated secretory pathway kinase)
- FCER1G (Fc epsilon receptor Ig)
- FGF23 (fibroblast growth factor 23)
- FSHR (follicle stimulating hormone receptor)
- GALNT3 (polypeptide N-acetylgalactosaminyltransferase 3)
- GCM2 (GCM transcription factor 2)
- GNA11 (G protein subunit alpha 11)
- GNAS (GNAS complex locus)
- GRHL3 (grainyhead like transcription factor 3)
- GSE1 (Gse1 coiled-coil protein)
- HBP1 (HMG-box transcription factor 1)
- HSPA4L (heat shock protein family A (Hsp70) member 4 like)
- IL6ST (interleukin 6 cytokine family signal transducer)
- ITGB3 (integrin subunit beta 3)
- JAK1 (Janus kinase 1)
- KL (klotho)
- LIX1L (limb and CNS expressed 1 like)
- LRP5 (LDL receptor related protein 5)
- LYPD3 (LY6/PLAUR domain containing 3)
- MED11 (mediator complex subunit 11)
- MEN1 (menin 1)
- MGAT2 (alpha-1,6-mannosyl-glycoprotein 2-beta-N-acetylglucosaminyltransferase)
- MPZL3 (myelin protein zero like 3)
- MRAP2 (melanocortin 2 receptor accessory protein 2)
- MYO7A (myosin VIIA)
- NDFIP2 (Nedd4 family interacting protein 2)
- NFKB1 (nuclear factor kappa B subunit 1)
- ORAI1 (ORAI calcium release-activated calcium modulator 1)
- PEDS1 (plasmanylethanolamine desaturase 1)
- PHEX (phosphate regulating endopeptidase X-linked)
- PIK3CG (phosphatidylinositol-4,5-bisphosphate 3-kinase catalytic subunit gamma)
- PITPNM1 (phosphatidylinositol transfer protein membrane associated 1)
- PLCB3 (phospholipase C beta 3)
- PLCE1 (phospholipase C epsilon 1)
- PLCL2 (phospholipase C like 2)
- PLVAP (plasmalemma vesicle associated protein)
- PPP3CA (protein phosphatase 3 catalytic subunit alpha)
- PRLR (prolactin receptor)
- PTGER2 (prostaglandin E receptor 2)
- PTGER4 (prostaglandin E receptor 4)
- PTGS2 (prostaglandin-endoperoxide synthase 2)
- PTH (parathyroid hormone)
- PTH1R (parathyroid hormone 1 receptor)
- PTHLH (parathyroid hormone like hormone)
- PTK2B (protein tyrosine kinase 2 beta)
- RAPGEF4 (Rap guanine nucleotide exchange factor 4)
- RNF7 (ring finger protein 7)
- RXFP2 (relaxin family peptide receptor 2)
- RYR1 (ryanodine receptor 1)
- SAG (S-antigen visual arrestin)
- SCGB1A1 (secretoglobin family 1A member 1)
- SLC12A1 (solute carrier family 12 member 1)
- SLC24A2 (solute carrier family 24 member 2)
- SLC25A4 (solute carrier family 25 member 4)
- SLC26A1 (solute carrier family 26 member 1)
- SLC26A4 (solute carrier family 26 member 4)
- SLC34A1 (solute carrier family 34 member 1)
- SLC34A2 (solute carrier family 34 member 2)
- SLC34A3 (solute carrier family 34 member 3)
- SLC38A10 (solute carrier family 38 member 10)
- SLC39A2 (solute carrier family 39 member 2)
- SLC4A4 (solute carrier family 4 member 4)
- SOD2 (superoxide dismutase 2)
- STIM1 (stromal interaction molecule 1)
- TFAP2B (transcription factor AP-2 beta)
- TM9SF4 (transmembrane 9 superfamily member 4)
- TMEM38B (transmembrane protein 38B)
- TOX3 (TOX high mobility group box family member 3)
- TRPM4 (transient receptor potential cation channel subfamily M member 4)
- TRPV5 (transient receptor potential cation channel subfamily V member 5)
- UMOD (uromodulin)
- USP24 (ubiquitin specific peptidase 24)
- VDR (vitamin D receptor)
- WDR37 (WD repeat domain 37)
- WHRN (whirlin)
- WWOX (WW domain containing oxidoreductase)
- XDH (xanthine dehydrogenase)
- XPNPEP1 (X-prolyl aminopeptidase 1)

Gene set: abnormal calcium ion homeostasis
anomaly in the processes involved in the maintenance of an internal equilibrium of calcium ions within the body or between a cell and its external environment (Mammalian Phenotype Ontology, MP_0004231)
Link: http://www.informatics.jax.org/searches/Phat.cgi?id=MP:0004231
